increased NAD(P)H oxidase activity
Mus musculus, Mouse Genome Informatics, Mammalian Phenotype annotations of single-gene genotypes

greater ability to catalyze the reaction: NAD(P)H + H+ + O2 = NAD(P)+ + hydrogen peroxide

Identifier: MP:0020446
Synonyms: elevated NAD(P)H oxidase activity; increased dual oxidase activity; increased NAD(P)H:oxygen oxidoreductase activity
Parent terms: is a abnormal NAD(P)H oxidase activity

Genes whose perturbation gives this phenotype (1):
- Ace2 (angiotensin converting enzyme 2): Ace2<tm1Pngr>/Y PMID:17499227
